positive regulation of interleukin-1 alpha production
Sus scrofa, Gene Ontology annotations

Any process that activates or increases the frequency, rate, or extent of interleukin-1 alpha production.

Identifier: GO:0032730
Synonyms: positive regulation of IL-1 alpha production; up regulation of interleukin-1 alpha production; up-regulation of interleukin-1 alpha production; upregulation of interleukin-1 alpha production
Parent terms: is a regulation of interleukin-1 alpha production; is a positive regulation of interleukin-1 production
Regulates: positively regulates interleukin-1 alpha production
Aspect: biological process
Evidence codes: IEA electronic annotation

Genes annotated directly (1):
- ISL1 (ISL LIM homeobox 1): involved in, IEA
